# GO0001517 n acetylglucosamine 6 o sulfotransferase activity

Organism: Homo sapiens
Source: miEAA, miRWalk GO mature

microRNAs (4):
hsa-let-7c-5p, hsa-miR-26b-5p, hsa-miR-335-5p, hsa-miR-124-3p
